Phenotype: dietary saturated fatty acid intolerant
Species: Caenorhabditis elegans
Database: WormBase phenotype annotations
Description: Animals exhibit intolerance (e.g. lethality or significant growth defect) when exposed to saturated fatty acids via the diet, compared to controls.
Identifier: WBPhenotype:0002657
Parent terms: is a response to food variant; is a chemical hypersensitive

Genes whose perturbation gives this phenotype (2):
- iglr-2 (Immunoglobulin domain and leucine-rich repeat-containing protein 2): (allele) WBPaper00060877
- paqr-2 (Adiponectin receptor protein): (allele) WBPaper00060877
